# methylglyoxal metabolic process

Organism: Drosophila melanogaster
Source: Gene Ontology annotations
Aspect: biological process
Evidence codes: IDA direct assay

The chemical reactions and pathways involving methylglyoxal, CH3-CO-CHO, the aldehyde of pyruvic acid.

Shown not to apply (1):
- dj-1beta (dj-1beta): involved in, IDA PMID:27903648

Further genes annotated to more specific terms (3):
- tzn (tenzing norgay)
- Glo1 (Glyoxalase 1)
- DJ-1alpha (DJ-1alpha)

Identifier: GO:0009438
Synonyms: methylglyoxal metabolism
Parent terms: is a aldehyde metabolic process; is a ketone metabolic process
Child terms with annotated genes: methylglyoxal catabolic process (3)
